GO term: linoleate 9S-lipoxygenase activity
Species: Rattus norvegicus
Database: Gene Ontology annotations
Description: Catalysis of the reaction: linoleate + O2 = (9S,10E,12Z)-9-hydroperoxy-10,12-octadecadienoate.
Identifier: GO:1990136
Synonyms: linoleate:oxygen 9S-oxidoreductase activity
Parent terms: is a oxidoreductase activity, acting on single donors with incorporation of molecular oxygen, incorporation of two atoms of oxygen
Aspect: molecular function
Evidence codes: ISO sequence orthology; ISS sequence or structural similarity

Genes annotated directly (2):
- Alox12b (arachidonate 12-lipoxygenase, 12R type): enables, ISS; ISO
- Alox15b (arachidonate 15-lipoxygenase, type B): enables, ISO
